PYCRL
Homo sapiens, miEAA, NPInter mature

microRNAs (10):
- hsa-miR-422a
- hsa-miR-378i
- hsa-miR-378h
- hsa-miR-378e
- hsa-miR-378c
- hsa-miR-378b
- hsa-miR-378f
- hsa-miR-328-3p
- hsa-miR-378a-5p
- hsa-miR-378d
